Organism: Homo sapiens
Source: miEAA, miRTarBase mature

microRNAs (2):
hsa-let-7c-5p hsa-miR-30c-5p

microRNA set: RFX6
